GO term: motile cilium assembly
Species: Danio rerio
Database: Gene Ontology annotations
Description: The aggregation, arrangement and bonding together of a set of components to form a motile cilium.
Identifier: GO:0044458
Parent terms: is a cilium assembly
Child terms with annotated genes: sperm flagellum assembly (17)
Aspect: biological process
Evidence codes: IBA biological aspect of ancestor; IGI genetic interaction; IMP mutant phenotype; ISS sequence or structural similarity

Genes annotated directly (11):
- ahi1 (Abelson helper integration site 1): acts upstream of or within, IMP PMID:21959375 | involved in, IBA
- bbof1a (basal body orientation factor 1a): involved in, ISS
- cfap221 (cilia and flagella associated protein 221): involved in, IBA
- cfap298 (cilia and flagella associated protein 298): acts upstream of or within, IMP PMID:26904945
- dnaaf11 (dynein axonemal assembly factor 11): acts upstream of or within, IGI with ZFIN:ZDB-MRPHLNO-080929-4, ZFIN:ZDB-MRPHLNO-130923-1 PMID:23858445
- dnaaf3l (dynein axonemal assembly factor 3 like): involved in, IBA
- foxj1b (forkhead box J1b): acts upstream of or within, IMP PMID:34610312
- llgl2 (LLGL scribble cell polarity complex component 2): acts upstream of or within, IMP PMID:23482490
- rsph9 (radial spoke head component 9): involved in, IBA
- ruvbl2 (RuvB-like AAA ATPase 2): acts upstream of or within, IGI with ZFIN:ZDB-MRPHLNO-080929-4, ZFIN:ZDB-MRPHLNO-130923-1 PMID:23858445; IMP PMID:23858445
- zmynd10 (zinc finger, MYND-type containing 10): involved in, ISS; IBA

Further genes annotated to more specific terms (17):
yif1b meig1 cfap157 cep131 cfap61 dnah12 cfap65 dzip1 armc2 cfap20 drc9 cfap206 ttll1 cfap43 dnah3 tpgs1 ttc12
